microRNA set: WBP2NL
Species: Homo sapiens
Database: miEAA, miRTarBase mature

microRNAs (1):
- hsa-miR-335-5p
